Organism: Sus scrofa
Source: TISSUES (Jensen lab), experiments channel; confidence from 1 to 5 (part 3 of 3)
Aspect: BrendaTissueOBO

Genes annotated directly: confidence 1, Array, continued:
RUNX1T1, RUNX3, RUSC2, RUVBL1, RUVBL2, RWDD1, RWDD2A, RWDD4, RXRG, RXYLT1, S100A10, S100A16, S1PR2, S1PR3, SACK1B, SACK1F, SACK1G, SACM1L, SAE1, SAG, SALL2, SAMD14, SAMD4B, SAMD5, SAMD8,
SAMTOR, SAP130, SAP30BP, SAP30L, SARNP, SARS2, SART3, SASH1, SASH3, SATB1, SAV1, SBF1, SBNO1, SBNO2, SCAF1, SCAF11, SCAF4, SCAF8, SCAI, SCAMP5, SCAND1, SCAPER, SCARF2, SCART1, SCCPDH,
SCFD1, SCFD2, SCIMP, SCIN, SCLY, SCMH1, SCML1, SCML2, SCML4, SCN1B, SCN3A, SCN4A, SCN5A, SCN7A, SCN8A, SCNM1, SCNN1D, SCNN1G, SCO1, SCO2, SCRN2, SCRN3, SCRT1, SCUBE1, SCUBE2,
SDAD1, SDC1, SDC3, SDCBP2, SDE2, SDF2, SDF2L1, SDF4, SDHD, SDR16C5, SDR39U1, SDSL, SEC11C, SEC13, SEC14L1, SEC14L5, SEC16B, SEC22A, SEC22C, SEC23B, SEC23IP, SEC24C, SEC31B, SEC61A2, SEC61B,
SEC61G, SECISBP2, SECISBP2L, SEL1L3, SELENBP1, SELENOM, SELENOO, SELENOS, SELENOT, SELL, SELP, SEMA3A, SEMA3D, SEMA3F, SEMA3G, SEMA4A, SEMA4C, SEMA4F, SEMA4G, SEMA6A, SEMA6C, SEMA6D, SEMA7A, SENP3, SENP5,
SEPHS1, SEPTIN11, SEPTIN9, SERAC1, SERINC2, SERPINA3-2, SERPINA5, SERPINB10, SERPINB2, SERPINB7, SERPINB8, SERPINB9, SERPIND1, SERPINE1, SERTAD1, SERTAD4, SESN1, SESN2, SESTD1, SETD1B, SETD5, SETD9, SETDB1, SETDB2, SETX,
SEZ6L, SF3B4, SF3B6, SFI1, SFMBT2, SFRP5, SFSWAP, SFT2D2, SFT2D3, SFTA2, SFTPC, SFXN3, SFXN5, SGCG, SGF29, SGK1, SGK3, SGMS1, SGMS2, SGPP1, SGPP2, SGSM1, SGSM2, SGSM3, SGTB,
SH2B1, SH2D3C, SH2D6, SH2D7, SH3BGR, SH3BGRL, SH3BP2, SH3BP5, SH3BP5L, SH3GLB2, SH3RF1, SH3YL1, SHANK1, SHARPIN, SHC1, SHE, SHISA2, SHISA9, SHISAL1, SHOX2, SHPRH, SHQ1, SHROOM3, SHTN1, SIDT1,
SIGIRR, SIGLEC15, SIGLEC5, SIK1, SIKE1, SIM1, SIM2, SIN3A, SIPA1L1, SIPA1L2, SIRAL2, SIRT5, SIRT7, SIX1, SIX2, SKA3, SKAP2, SKIC8, SKIL, SKOR2, SLA-DMB, SLA2, SLC10A2, SLC10A7, SLC11A1,
SLC12A7, SLC12A9, SLC13A4, SLC16A10, SLC16A13, SLC16A5, SLC16A6, SLC16A8, SLC16A9, SLC17A5, SLC18A2, SLC19A1, SLC1A1, SLC1A3, SLC1A7, SLC20A2, SLC22A15, SLC22A23, SLC22A3, SLC24A2, SLC24A3, SLC25A1, SLC25A13, SLC25A16, SLC25A20,
SLC25A21, SLC25A24, SLC25A25, SLC25A26, SLC25A27, SLC25A28, SLC25A32, SLC25A34, SLC25A36, SLC25A37, SLC25A38, SLC25A40, SLC25A47, SLC26A1, SLC26A2, SLC26A5, SLC26A6, SLC27A3, SLC27A4, SLC28A1, SLC29A3, SLC29A4, SLC2A10, SLC2A11, SLC2A12,
SLC2A13, SLC2A7, SLC2A8, SLC30A1, SLC30A3, SLC30A4, SLC30A5, SLC30A8, SLC32A1, SLC33A1, SLC35A2, SLC35A3, SLC35A5, SLC35B1, SLC35B2, SLC35B3, SLC35B4, SLC35D3, SLC35E2, SLC35E3, SLC35E4, SLC35F1, SLC35F3, SLC35F5, SLC35F6,
SLC35G1, SLC35H1, SLC36A1, SLC37A1, SLC37A4, SLC38A10, SLC38A12, SLC38A4, SLC38A5, SLC38A6, SLC38A9, SLC39A1, SLC39A11, SLC39A14, SLC39A8, SLC3A1, SLC41A1, SLC41A2, SLC41A3, SLC43A2, SLC44A4, SLC45A1, SLC45A2, SLC45A3, SLC45A4,
SLC47A2, SLC49A3, SLC4A3, SLC4A7, SLC52A2, SLC52A3, SLC5A1, SLC5A2, SLC5A6, SLC5A8, SLC5A9, SLC60A1, SLC60A2, SLC66A1, SLC66A2, SLC66A3, SLC68A1, SLC6A17, SLC71A1, SLC75A1, SLC7A10, SLC7A2, SLC7A7, SLC7A8, SLC7A9,
SLC8A2, SLC8A3, SLC8B1, SLC9A1, SLC9A2, SLC9A9, SLCO1A2, SLCO2A1, SLCO2B1, SLCO5A1, SLFNL1, SLIT2, SLIT3, SLITRK5, SLPI, SLTM, SLU7, SLX4, SMAD2, SMAD3, SMAD6, SMAD7, SMAD9, SMAP1, SMAP2,
SMARCA1, SMARCA4, SMARCAD1, SMARCAL1, SMARCC1, SMARCC2, SMARCD1, SMARCD2, SMARCD3, SMC1A, SMC4, SMC6, SMG5, SMG6, SMIM15, SMIM19, SMIM8, SMN1, SMNDC1, SMO, SMOC1, SMOX, SMPD1, SMPD4, SMPDL3A,
SMS, SMTNL2, SMUG1, SMURF1, SMYD5, SNAP23, SNAP29, SNAP91, SNAPC1, SNAPC3, SNED1, SNF8, SNORC, SNPH, SNRK, SNRNP200, SNRNP40, SNRNP48, SNRPA, SNRPA1, SNRPC, SNRPD2, SNRPD3, SNRPE, SNRPG,
SNTA1, SNTB1, SNTB2, SNUPN, SNW1, SNX1, SNX11, SNX13, SNX14, SNX18, SNX19, SNX2, SNX20, SNX21, SNX27, SNX29, SNX30, SNX33, SNX7, SOBP, SOCS4, SOCS5, SOCS6, SOCS7, SOD3,
SOHLH1, SORBS3, SORCS1, SORCS2, SORCS3, SORD, SOS1, SOST, SOSTDC1, SOWAHB, SOX11, SOX13, SOX17, SOX21, SOX9, SP110, SP2, SP4, SP6, SP7, SP9, SPACA4, SPAG5, SPART, SPATA13,
SPATA20, SPATA2L, SPATA3, SPATS2, SPCS1, SPCS3, SPG11, SPG21, SPHK1, SPI1, SPICE1, SPINK4, SPINT1, SPINT2, SPMI, SPNS1, SPNS3, SPO11, SPOCK2, SPON1, SPOP, SPOPL, SPOUT1, SPP1, SPPL2A,
SPPL3, SPR, SPRED2, SPRED3, SPRTN, SPRY2, SPRY3, SPRYD3, SPRYD4, SPRYD7, SPSB3, SPSB4, SPTB, SPTLC1, SPTLC3, SRBD1, SRCAP, SRCIN1, SRD5A1, SREK1IP1, SRGAP1, SRL, SRM, SRP54, SRP68,
SRP9, SRPK2, SRPK3, SRSF10, SRSF5, SRSF9, SRXN1, SS18, SSBP1, ssc-miR-1249, ssc-miR-139-5p, ssc-miR-155-3p, ssc-miR-19b, ssc-miR-2366, ssc-miR-28-5p, ssc-miR-296-5p, ssc-miR-365-3p, ssc-miR-455-3p, ssc-miR-708-5p, ssc-miR-769-3p, ssc-miR-92a, SSH1, SSR1, SSR4, SSRP1,
SSTR1, SSU72, ST14, ST3GAL2, ST3GAL4, ST6GAL1, ST6GAL2, ST6GALNAC1, ST6GALNAC2, ST6GALNAC4, ST6GALNAC6, ST7, ST7L, ST8SIA1, ST8SIA2, STAB1, STAC3, STAG1, STAG3, STAM, STAMBP, STARD10, STARD13, STARD3, STARD5,
STARD7, STAT2, STAT5A, STC2, STEAP1, STIL, STIP1, STK10, STK16, STK17A, STK17B, STK25, STK26, STK3, STK32A, STK32C, STK33, STK35, STK36, STK40, STMN2, STOML2, STON2, STRA8, STRADA,
STRBP, STRIP1, STRIP2, STRN4, STS-2, STUB1, STX11, STX12, STX18, STX1A, STX2, STX4, STX6, STXBP1, STXBP3, STXBP5, STXBP6, STYX, STYXL1, SUCO, SUDS3, SUFU, SUGCT, SUGT1, SULF1,
SULF2, SULT2B1, SULT4A1, SUMF1, SUMF2, SUMO3, SUN1, SUOX, SUPT3H, SUPT4H1, SUPT5H, SUPT6H, SUPT7L, SUPV3L1, SUSD3, SUSD4, SUV39H1, SVEP1, SVOP, SYBU, SYCE2, SYCN, SYDE2, SYF2, SYMPK,
SYN1, SYN2, SYNC, SYNDIG1, SYNDIG1L, SYNE2, SYNGR3, SYNJ1, SYNJ2, SYT1, SYT11, SYT12, SYT9, SYTL1, SYTL5, SZT2, TAB1, TAB3, TACC2, TACC3, TACO1, TADA1, TADA2A, TADA2B, TAF10,
TAF11, TAF12, TAF13, TAF15, TAF1B, TAF3, TAF4, TAF4B, TAF5L, TAF6L, TAF8, TAFA3, TAL1, TAMALIN, TAMM41, TANC1, TANC2, TANGO2, TAOK2, TAOK3, TAPBPL, TAPT1, TARBP2, TARDBP, TARS1,
TASOR, TASOR2, TATDN1, TATDN2, TATDN3, TAX1BP3, TBATA, TBC1D1, TBC1D10A, TBC1D13, TBC1D14, TBC1D15, TBC1D16, TBC1D17, TBC1D19, TBC1D22A, TBC1D22B, TBC1D2B, TBC1D30, TBC1D31, TBC1D7, TBC1D8, TBC1D8B, TBC1D9, TBCB,
TBCCD1, TBCE, TBCK, TBL2, TBPL1, TBX19, TBX2, TBX3, TBX5, TBXAS1, TC2N, TCEA1, TCEAL1, TCEAL4, TCERG1, TCF15, TCF21, TCF23, TCFL5, TCHHL1, TCHP, TCN2, TCP11L2, TCTN1, TCTN2,
TCTN3, TDG, TDP2, TDRD3, TEC, TEDC2, TEK, TELO2, TENM1, TENM3, TENT4A, TENT5B, TEP1, TERF1, TERF2, TERF2IP, TES, TESK2, TET3, TEX10, TEX14, TEX2, TEX44, TEX9, TFAM,
TFAP2A, TFAP2C, TFB1M, TFCP2L1, TFE3, TFEB, TFF2, TFIP11, TFPI2, TFPT, TFR2, TGDS, TGFB1, TGFB2, TGFB3, TGFBR1, TGFBRAP1, TGM3, THAP12, THAP3, THAP4, THAP5, THAP7, THBD, THBS1,
THBS3, THEM5, THEMIS2, THG1L, THNSL2, THOC1, THOC6, THSD1, THSD7A, THTPA, THUMPD2, THUMPD3, THYN1, TIA1, TIAM1, TIGAR, TIMCC, TIMM21, TIMM22, TIMM29, TIMM8B, TINAGL1, TINF2, TIPARP, TIPE3,
TIPRL, TJAP1, TJP2, TKT, TKTL2, TLCD1, TLCD3B, TLDC2, TLE1, TLE2, TLE3, TLK2, TLL1, TLL2, TLN2, TLNRD1, TLR2, TLR5, TLR8, TLR9, TM2D2, TM2D3, TM4SF18, TM4SF20, TM6SF1,
TM7SF3, TMBIM4, TMC7, TMCC1, TMCC2, TMCC3, TMCO1, TMED3, TMED5, TMED8, TMEM100, TMEM101, TMEM102, TMEM106B, TMEM107, TMEM109, TMEM115, TMEM117, TMEM120B, TMEM126B, TMEM127, TMEM128, TMEM129, TMEM131L, TMEM132B,
TMEM135, TMEM139, TMEM140, TMEM144, TMEM145, TMEM150C, TMEM151B, TMEM158, TMEM160, TMEM168, TMEM170A, TMEM175, TMEM176A, TMEM176B, TMEM177, TMEM178B, TMEM181, TMEM183A, TMEM184A, TMEM184B, TMEM184C, TMEM185A, TMEM192, TMEM198, TMEM201,
TMEM203, TMEM204, TMEM209, TMEM213, TMEM222, TMEM229B, TMEM230, TMEM237, TMEM239, TMEM242, TMEM243, TMEM245, TMEM25, TMEM255B, TMEM259, TMEM26, TMEM260, TMEM263, TMEM266, TMEM268, TMEM270, TMEM278, TMEM33, TMEM37, TMEM39A,
TMEM41A, TMEM41B, TMEM42, TMEM52, TMEM62, TMEM63A, TMEM63B, TMEM65, TMEM67, TMEM68, TMEM86B, TMEM87A, TMEM8B, TMEM98, TMLHE, TMOD2, TMOD3, TMPRSS11B, TMTC1, TMTC2, TMTC4, TMUB2, TMX1, TMX3, TNFAIP3,
TNFRSF11A, TNFRSF12A, TNFRSF17, TNFRSF19, TNFRSF1A, TNFRSF4, TNFSF12, TNIP1, TNK2, TNN, TNNT2, TNPO1, TNPO2, TNPO3, TNRC18, TNRC6B, TNS2, TNS3, TNS4, TOM1L1, TOMM20L, TOMM34, TOMM40, TOP1, TOPORS,
TOR1AIP2, TOR2A, TOR4A, TOX, TOX3, TP23, TP53, TP53BP1, TP53BP2, TP53I13, TP53RK, TP63, TPBG, TPM4, TPP2, TPPP, TPRA1, TPRG1L, TPST2, TPT1, TPX2, TRABD, TRAF1, TRAF2, TRAF3,
TRAF3IP2, TRAF4, TRAF5, TRAF7, TRAFD1, TRAIP, TRANK1, TRAP1, TRAPPC11, TRAPPC12, TRAPPC13, TRAPPC14, TRAPPC2B, TRAPPC2L, TRAPPC4, TRDMT1, TREM1, TRERF1, TRIAP1, TRIB1, TRIM13, TRIM14, TRIM15, TRIM21, TRIM23,
TRIM24, TRIM25, TRIM26, TRIM27, TRIM29, TRIM3, TRIM33, TRIM35, TRIM39, TRIM4, TRIM41, TRIM44, TRIM45, TRIM47, TRIM55, TRIM62, TRIM63, TRIM65, TRIM66, TRIM68, TRIM7, TRIM72, TRIM9, TRIO, TRIP11,
TRIP6, TRIT1, TRMT10A, TRMT10B, TRMT112, TRMT13, TRMT2A, TRMT2B, TRMT6, TRMT9B, TRNAU1AP, TRNT1, TRPC1, TRPC4, TRPM6, TRPM7, TRPV3, TRPV5, TRUB1, TRUB2, TSC2, TSEN15, TSEN34, TSFM, TSHZ1,
TSNAX, TSPAN1, TSPAN11, TSPAN13, TSPAN14, TSPAN6, TSPAN7, TSPAN9, TSPO, TSPO2, TSR2, TSR3, TST, TSTD1, TSTD2, TTBK2, TTC1, TTC14, TTC23, TTC24, TTC28, TTC3, TTC31, TTC33, TTC38,
TTC39A, TTC39B, TTC39C, TTC4, TTC7A, TTC9B, TTC9C, TTF2, TTI1, TTI2, TTK, TTL, TTLL1, TTLL10, TTLL12, TTLL3, TTLL5, TTLL7, TTPAL, TTR, TTYH2, TTYH3, TUB, TUBA8, TUBB1,
TUBB2B, TUBGCP2, TUBGCP3, TUBGCP4, TUBGCP6, TUFM, TUFT1, TULP4, TUSC1, TUSC3, TUT7, TVP23C, TXLNG, TXN2, TXNDC12, TXNDC17, TXNL1, TXNL4A, TXNRD1, TXNRD2, TXNRD3, TYMS, TYRO3, U2AF1L4, U2SURP,
UACA, UBA5, UBA6, UBALD1, UBASH3B, UBD, UBE2B, UBE2C, UBE2G2, UBE2J2, UBE2O, UBE2QL1, UBE2T, UBE2W, UBE2Z, UBE3A, UBE3B, UBE3C, UBLCP1, UBOX5, UBP1, UBQLN4, UBR1, UBR2, UBR3,
UBTD1, UBTD2, UBTF, UBXN2A, UBXN2B, UBXN7, UCHL1, UCK1, UCP2, UCP3, UFC1, UFD1, UFL1, UFM1, UFSP2, UGCG, UGT1A6, UHMK1, UHRF2, UIMC1, ULK2, UMPS, UNC119, UNC13D, UNC45A,
UNC50, UNC5A, UNC80, UNCX, UNG, UNK, UNKL, UPB1, UPF2, UPF3B, UPK2, UPP1, UPRT, UPTI, URB2, URGCP, URM1, UROD, USB1, USF2, USF3, USP1, USP10, USP11, USP12,
USP13, USP15, USP19, USP21, USP28, USP32, USP34, USP35, USP36, USP37, USP38, USP4, USP40, USP45, USP47, USP5, USP54, USP8, USPL1, UST, UTF1, UTP11, UTP14A, UTP18, UTP20,
UTP23, UTP25, UTP3, UTP4, UTP6, UTS2, UXT, VAC14, VAMP1, VAMP2, VAMP4, VANGL1, VANGL2, VARS2, VASH1, VASH2, VAT1L, VCAM1, VCF1, VCPIP1, VDAC1, VDR, VEGFC, VEGFD, VENTX,
VEZT, VGF, VGLL4, VIL1, VIPAS39, VIPR1, VIPR2, VIRMA, VIT, VKORC1L1, VMA12, VMA22, VMO1, VMP1, VPS11, VPS13A, VPS13B, VPS13D, VPS16, VPS18, VPS26C, VPS33A, VPS35L, VPS37A, VPS37D,
VPS39, VPS41, VPS4A, VPS52, VPS53, VPS54, VPS72, VPS8, VRK3, VSIG10, VSIG10L, VSIG8, VSTM2A, VSTM2B, VSX2, VTA1, VTI1B, VTN, VWA1, VWA2, VWA5B2, VWF, WAP, WAPL, WARS1,
WASF3, WASHC1, WASHC4, WASL, WBP1, WBP2, WDCP, WDFY3, WDHD1, WDR11, WDR12, WDR19, WDR20, WDR24, WDR25, WDR27, WDR3, WDR31, WDR35, WDR37, WDR38, WDR4, WDR43, WDR45, WDR46,
WDR47, WDR48, WDR59, WDR6, WDR62, WDR7, WDR70, WDR75, WDR77, WDR86, WDR87, WDR91, WEE2, WFDC1, WFDC3, WFIKKN2, WHAMM, WIPF3, WIPI1, WIPI2, WNK2, WNT1, WNT10B, WNT2B, WNT4,
WNT5B, WNT7A, WNT9B, WRAP53, WRAP73, WRN, WRNIP1, WSCD1, WT1, WWC1, WWOX, WWP2, XIAP, XKR4, XKR6, XKRX, XPA, XPNPEP3, XPO4, XPO5, XPO6, XPOT, XPR1, XRCC1, XRCC3,
XRCC5, XRCC6, XRN2, XRRA1, XYLT1, YBX2, YDJC, YIF1B, YIPF2, YKT6, YLPM1, YPEL1, ZAN, ZBP1, ZBTB1, ZBTB10, ZBTB18, ZBTB2, ZBTB22, ZBTB26, ZBTB33, ZBTB35, ZBTB38, ZBTB39, ZBTB41,
ZBTB6, ZBTB7B, ZBTB8B, ZC3H12C, ZC3H12D, ZC3H14, ZC3H15, ZC3H3, ZC3H4, ZC3H6, ZC3HC1, ZCCHC14, ZCCHC17, ZCCHC2, ZCCHC4, ZCCHC7, ZDHHC14, ZDHHC15, ZDHHC17, ZDHHC18, ZDHHC2, ZDHHC23, ZDHHC7, ZDHHC9, ZEB1,
ZER1, ZFAND2A, ZFC3H1, ZFHX4, ZFP1, ZFP14, ZFP30, ZFP92, ZFPM2, ZFTRAF1, ZFYVE26, ZFYVE27, ZFYVE9, ZGPAT, ZIC1, ZIC3, ZKSCAN1, ZKSCAN4, ZKSCAN8, ZMAT3, ZMAT5, ZMIZ1, ZMIZ2, ZMPSTE24, ZMYM4,
ZMYM5, ZMYND8, ZNF134, ZNF142, ZNF143, ZNF146, ZNF148, ZNF174, ZNF18, ZNF182, ZNF185, ZNF2, ZNF205, ZNF213, ZNF217, ZNF23, ZNF239, ZNF24, ZNF250, ZNF26, ZNF268, ZNF274, ZNF276, ZNF277, ZNF280B,
ZNF280C, ZNF281, ZNF287, ZNF292, ZNF318, ZNF326, ZNF329, ZNF335, ZNF34, ZNF346, ZNF362, ZNF365, ZNF384, ZNF385D, ZNF395, ZNF398, ZNF423, ZNF428, ZNF436, ZNF438, ZNF445, ZNF449, ZNF45, ZNF451, ZNF462,
ZNF467, ZNF48, ZNF507, ZNF511, ZNF512, ZNF514, ZNF516, ZNF518B, ZNF521, ZNF536, ZNF541, ZNF565, ZNF572, ZNF576, ZNF582, ZNF606, ZNF609, ZNF613, ZNF622, ZNF629, ZNF641, ZNF648, ZNF655, ZNF662, ZNF674,
ZNF684, ZNF687, ZNF689, ZNF697, ZNF7, ZNF70, ZNF711, ZNF740, ZNF75D, ZNF76, ZNF770, ZNF777, ZNF787, ZNF79, ZNF792, ZNF827, ZNF830, ZNF831, ZNF839, ZNF862, ZNRF3, ZPR1, ZRANB2, ZSCAN26, ZSCAN29,
ZSWIM6, ZSWIM8, ZW10, ZWILCH, ZXDC, ZZZ3

Genes annotated directly: confidence 2, Array (2392):
A0A286ZS34_PIG A0A287AG00_PIG A0A287ATV8_PIG A0A287B6B5_PIG A0A287BDP1_PIG A0A5G2QBT0_PIG A0A5G2QCF0_PIG A0A5G2QKX6_PIG A0A5G2R0P8_PIG A2M ABCB7 ABCB8 ABCC9 ABCE1 ABCF3 ABCG2A ABHD12 ABHD16A ABHD17C ABHD2 ABHD5 ABI1 ABI3BP ACAA2 ACAD11
ACADL ACADSB ACADVL ACAT2 ACKR3 ACLY ACO2 ACOT13 ACOX1 ACP1 ACP2 ACP5 ACSL1 ACSL4 ACSS1 ACTN1 ACTN4 ACTR10 ACTR1B ACTR3 ACVR1 ACY1 ADAM19 ADAMTSL3 ADD1
ADGRA2 ADGRD1 ADGRE5 ADGRG1 ADGRL2 ADH1C ADIPOR2 ADNP AEBP1 AFDN AFF4 AGER AGFG1 AGL AGO1 AGPAT1 AGPAT2 AGPAT3 AGPAT4 AGPS AGT AHCYL2 AHNAK2 AIDA AK1
AKAP11 AKAP12 AKAP13 AKR1A1 AKTIP ALDH2 ALDH9A1 ALG10 ALG11 AMD1 AMOT AMOTL1 AMZ2 ANAPC1 ANAPC13 ANAPC16 ANGPTL1 ANGPTL2 ANK2 ANKFY1 ANKIB1 ANKLE2 ANKRD10 ANKRD12 ANKRD13A
ANKRD40 ANKRD50 ANKRD52 ANKRD9 ANLN ANO10 ANO6 ANP32A ANTXR1 ANTXR2 ANXA4 ANXA5 ANXA6 ANXA7 ANXA8 ANXA9 AP1B1 AP1G1 AP2M1 AP3M1 APEX1 APH1A APLP2 APMAP AQP3
ARAF ARCN1 ARF6 ARFGAP3 ARFGEF2 ARHGAP32 ARHGAP35 ARHGAP5 ARHGEF12 ARHGEF17 ARHGEF2 ARHGEF6 ARHGEF9 ARID1A ARID2 ARID5B ARIH2 ARL15 ARL6IP1 ARL6IP5 ARL6IP6 ARL8B ARMCX3 ARMH3 ARNT
ARPC1A ARPC1B ARPC4 ARPC5 ARPC5L ARRB1 ARRB2 ARRDC4 ARSA ARVCF ASB1 ASB5 ASB6 ASCC2 ASCC3 ASH1L ASH2L ASIC1 ASPDH ASPN ASXL2 ATAD1 ATAT1 ATE1 ATF4
ATF6 ATF6B ATF7 ATF7IP ATG7 ATL2 ATN1 ATOSA ATP11B ATP1A1 ATP1A4 ATP1B1 ATP1B3 ATP2A1 ATP2A3 ATP2B1 ATP2B4 ATP2C1 ATP5F1A ATP5F1E ATP5MC3 ATP5MF ATP5MK ATP5PB ATP5PO
ATP6AP2 ATP6V0C ATP6V0D1 ATP6V0E1 ATP6V1A ATP6V1B2 ATP6V1E1 ATP8A1 ATP8B1 ATP9A ATP9B ATRAID ATRX ATXN1 ATXN2 ATXN3 AUH AUP1 B3GALNT2 B4GALT1 B4GALT5 BABAM1 BABAM2 BACE2 BAG2
BAG3 BAG5 BAIAP2L1 BAZ1B BAZ2B BBC3 BBX BCAS1 BCAS3 BCAT2 BCKDK BCL9L BCLAF1 BECN1 BGN BHLHE40 BICC1 BIN1 BIRC6 BLNK BMP4 BMP7 BMPR1A BMPR2 BNC2
BNIP3L BOC BOD1 BPNT2 BRAF BRD2 BRD4 BRK1 BSCL2 BTBD1 BTBD3 BTBD7 BUB3 BYSL BZW1 C16orf72 C18orf25 C1orf198 C1orf21 C1QA C1QB C1QC C1QL4 C1QTNF1 C1QTNF2
C1QTNF6 C5orf24 C5orf51 CA3 CAB39 CABIN1 CABLES1 CACNA2D1 CACUL1 CALCOCO1 CALCOCO2 CALD1 CALU CAMK2D CAMK2G CAMKK2 CAP1 CAP2 CAPN15 CAPN3 CAPN5 CAPZA1 CAPZA2 CAPZB CARHSP1
CASK CASTOR1 CAVIN2 CAVIN3 CBFA2T2 CBL CBR4 CBX3 CCAR1 CCDC186 CCDC25 CCDC43 CCDC50 CCDC6 CCDC71L CCDC80 CCL19 CCL21 CCNG1 CCNH CCNI CCNL2 CCNT2 CCNY CCPG1
CCSER2 CCT2 CCT3 CCT4 CCT5 CCT7 CCT8 CD109 CD164 CD209 CD276 CD2AP CD302 CD36 CD4 CD47 CD55 CD59 CD68 CD9 CDA CDC27 CDC42EP3 CDC42SE1 CDC45
CDC5L CDC73 CDH13 CDIPT CDK16 CDK19 CDK4 CDK9 CDKN1A CDKN1B CDKN2B CDS1 CDS2 CEBPD CEBPZ CELF2 CELSR1 CENATAC CEP85 CERS2 CERS3 CES1 CES3 CETN2 CFH
CFL2 CFLAR CHCHD10 CHCHD2 CHCHD3 CHD8 CHIC2 CHMP2B CHMP3 CHMP4A CHMP4B CHMP5 CHPF2 CHPT1 CHST10 CHST3 CHURC1 CIAO2B CIART CIB2 CILK1 CILP CITED1 CITED2 CKB
CKMT1A CLCN3 CLDN1 CLDN4 CLDND1 CLIC4 CLIC5 CLINT1 CLIP1 CLIP4 CLK2 CLOCK CLPTM1 CLPX CLSTN1 CLTC CMBL CMIP CMPK1 CMYA5 CNDP2 CNGB1 CNIH4 CNN3 CNOT1
CNOT11 CNOT2 CNOT6L CNOT7 CNOT8 CNOT9 CNPPD1 CNTF COBLL1 COL11A2 COL14A1 COL18A1 COL2A1 COL5A1 COL5A2 COL8A1 COMT COPA COPG1 COPG2 COPS2 COPS3 COPS4 COPS5 COPZ1
COPZ2 COQ2 COQ4 COQ6 COQ8A COQ9 CORO1C CORO6 COX17 COX4I1 COX5A COX5B COX6B1 COX7A2 COX7A2L COX7C CPA4 CPD CPE CPEB2 CPEB4 CPNE1 CPNE3 CPSF3 CPT1B
CPXM2 CRABP2 CRAT CRBN CREB3L2 CREB5 CREBBP CREBRF CREG1 CRIM1 CRISP3 CRISPLD2 CRKL CRYAB CRYBG1 CRYGN CSNK2A1 CSNK2A2 CSRP2 CST3 CSTF1 CSTF2T CTDNEP1 CTDSP2 CTDSPL
CTIF CTNNB1 CTRC CTSA CTSB CTSC CTSV CTSZ CTTNBP2NL CUEDC2 CUL1 CUL3 CUTA CXCL12 CYB561 CYB5B CYB5R1 CYBB CYBRD1 CYC1 CYGB CYLD CYP2A19 CYSRT1 CYTH1
CYTH2 CZIB DAAM1 DAAM2 DAB2 DAD1 DAG1 DAZAP2 DCAF6 DCAF7 DCP1A DCTN1 DCTN4 DCTN5 DCTPP1 DCUN1D3 DDIT3 DDOST DDR1 DDR2 DDX17 DDX3X DDX6 DECR1 DEDD
DEF8 DEGS1 DEK DENND1B DENND5A DERL1 DESI2 DGCR2 DGCR8 DHRS3 DHX15 DIAPH2 DICER1 DIMT1 DIP2C DISP1 DKC1 DKK2 DLAT DLG1 DLG5 DLGAP4 DLST DMPK DNAJA2
DNAJA4 DNAJB11 DNAJB2 DNAJB5 DNAJC1 DNAJC10 DNAJC3 DNAJC8 DNASE1L1 DOC2A DPCD DPM1 DPP7 DPT DPY30 DPYSL2 DR1 DROSHA DSG3 DTD1 DTNA DUOX1 DUOXA1 DUSP1 DUSP18
DUSP3 DUSP5 DXO DYNC1LI2 DYNLL1 DYNLL2 DYNLT1 DYNLT3 DYRK1A EBF1 EBF3 ECE2 ECH1 ECHDC1 ECHDC2 ECI2 ECPAS EDF1 EDNRB EEF1B2 EEF1D EEFSEC EFEMP1 EFR3A EGFL8
EGFR EGLN1 EHD1 EHD4 EHHADH EI24 EIF1 EIF1AY EIF2A EIF2B1 EIF3A EIF3E EIF3H EIF3I EIF3J EIF3K EIF3L EIF4A1 EIF4A2 EIF4A3 EIF4E EIF4E3 EIF4EBP1 EIF4EBP2 EIF4G1
EIF4G3 EIF5 ELF1 ELF2 ELF3 ELMO2 ELN ELOA ELOB ELOVL4 ELOVL5 ELP3 EMC4 EMG1 EMP2 EMP3 EMSY EN2 ENAH ENO1 ENO3 ENPP1 ENPP2 ENSA ENTPD1
ENTPD6 ENTREP1 EPAS1 EPB41 EPB41L1 EPB41L2 EPC1 EPHA4 EPHB3 EPHX1 EPRS1 EPS15 EPS8 ERAL1 ERBB4 ERC1 ERCC3 ERGIC2 ERLIN2 ERO1A ESRP1 ESYT2 ETFA ETFDH ETS1
ETV6 EWSR1 EXOC1 EXOC2 EXOC4 EXOC6B EXOSC7 EXOSC9 EXPH5 EXTL3 EYA1 EYA3 EZR F11R F1RHI4_PIG F1RNZ2_PIG F1RW79_PIG F1RXG7_PIG F1S0K0_PIG F1S4M2_PIG F1SDC8_PIG F1SF13_PIG F1STV2_PIG F8 F8A1
FA2H FABP5 FADS6 FAF1 FAM102A FAM120A FAM120C FAM13C FAM168A FAM171A1 FAM20B FAM25A FAM3C FAM53B FAM76A FAR2 FARSB FAXC FBLN1 FBLN2 FBXL19 FBXL20 FBXL3 FBXL5 FBXO11
FBXO21 FBXO28 FBXO32 FBXO8 FBXW4 FBXW5 FCER1G FCGR2B FCGRT FCN2 FDFT1 FEM1B FGD4 FGFBP1 FGFR2 FGL2 FH FHIP2A FHL3 FICD FIP1L1 FKBP10 FLNB FLNC FLRT3
FMNL2 FMO2 FMOD FMR1 FNBP1 FNDC1 FNDC3B FOLR2 FOXJ3 FOXK2 FOXO1 FOXO3 FRAS1 FRMD6 FRS2 FRY FRYL FRZB FUBP1 FUNDC2 FURIN FUS FXR1 FXYD3 FXYD6
FXYD7 FYCO1 FYN FYTTD1 FZD4 FZD7 GAB1 GABARAPL2 GABBR1 GAK GALR3 GAMT GAN GANAB GAP43 GATAD2B GBA1 GBF1 GDF10 GDI2 GFPT1 GFRA1 GFUS GHITM GHSR
GID8 GLB1L GLG1 GLIPR2 GLIS2 GLIS3 GLO1 GLRX5 GLS GLT8D1 GLUD1 GLUL GLYCTK GMFB GNA12 GNA13 GNAI1 GNAI2 GNAI3 GNB2 GNB5 GNG10 GNG2 GOLGA7 GOLIM4
GOLPH3L GORASP2 GOSR1 GOSR2 GOT1 GP1BB GPANK1 GPAT4 GPBP1 GPC1 GPC6 GPCPD1 GPD1 GPM6B GPR107 GPR137B GPX2 GPX4 GRAMD1C GRB2 GREM1 GRHL3 GRIA3 GRIFIN GRK3
GRN GSC2 GSK3B GSPT1 GSTA4 GSTM3 GTF2A2 GTF2I GYG1 GYPC GYS1 H1-3 H2AC12 H2AC20 H2AC21 H2AW H2AZ1 H3-3A HACD3 HACE1 HADH HADHA HADHB HBB HCCS
HDAC1 HDAC7 HDAC9 HDDC3 HDGF HDGFL3 HDHD2 HEBP2 HECTD1 HECTD2 HERC2 HERC4 HES7 HGSNAT HIBADH HIF1A HIF1AN HIGD1A HIGD2A HINT1 HIP1 HIPK1 HIRA HLA-DRA HMBOX1
HMGB1 HMGCS1 HMGN4 HNRNPA2B1 HNRNPC HNRNPDL HNRNPK HNRNPUL1 HOMER2 HOOK3 HOPX HP1BP3 HPGD HPSE HPSE2 HR HS6ST1 HSD17B10 HSD17B12 HSD17B4 HSP90AA1 HSP90B1 HSPA5 HSPB8 HSPD1
HSPE1 HSPG2 HUWE1 I3LBH4_PIG IARS1 ID2 IDE IDH3A IDH3B IDH3G IDS IFI30 IFIT5 IFNGR1 IFRD1 IFT46 IGBP1 IGF1 IGF1R IGFBP4 IGFBP6 IGFBP7 IGSF3 IKZF2 IKZF3
IL13RA1 IL17B IL17D IL17RA IL6ST ILK ILRUN INHA INO80D INPP4A INPP5A INTS12 INVS IPO13 IPO5 IQGAP1 IRAG1 IRAK1 IRAK3 IREB2 IRF3 ISG15 IST1 ITGA1 ITGA10
ITGA3 ITGA5 ITGA9 ITGAV ITGB1 ITIH5 ITM2C ITPA ITPR2 ITPRIP ITSN2 IVD IVNS1ABP JAZF1 JMJD1C JOSD1 JPH1 JPT1 JPT2 JTB K7GNK3_PIG KALRN KANK1 KANK4 KANSL1
KARS1 KAT6A KAT6B KAT7 KCMF1 KCNJ2 KCNJ8 KCNMA1 KCNMB1 KCNQ5 KCTD1 KCTD9 KDELR3 KDM1A KDM2A KDM5C KDM6A KIDINS220 KIF13B KIF1B KIF2A KIF5B KIFBP KIRREL1 KIT
KITLG KLF12 KLF13 KLF3 KLF4 KLF6 KLHDC3 KLHL22 KLHL24 KLHL28 KLHL31 KLHL42 KLHL9 KMT2A KMT2C KMT2E KPNA3 KPNB1 KREMEN1 KRT15 KRT34 KRTCAP2 KY KYAT3 LAMA2-2
LAMA4 LAMB1 LAMB2 LAMTOR3 LAMTOR5 LANCL2 LAPTM4A LAPTM4B LARP4B LCLAT1 LDB1 LDB3 LDHB LDLRAP1 LENG8 LEPROT LGALS1 LGALS3 LGALS7 LGALS8 LGALS9 LGALSL LIMA1 LIMCH1 LIMD1
LIMS1 LIMS2 LIN7C LIX1L LMAN1 LMBRD2 LMNA LMO3 LMO7 LMOD2 LOC100127131 LOC100155572 LOC100510975 LOC100512195 LOC100513671 LOC100513889 LOC100515348 LOC100515554 LOC100516036 LOC100517166 LOC100518170 LOC100521688 LOC100524855 LOC100524873 LOC100524999
LOC100624152 LOC100624648 LOC100736566 LOC100739719 LOC102158679 LOC102164863 LOC102165761 LOC106508962 LOC110257159 LOC110257935 LPAR1 LPGAT1 LPIN1 LPIN3 LPO LPP LRBA LRCH1 LRCH4 LRIG3 LRP6 LRPAP1 LRRC20 LRRC28 LRRC39
LRRC47 LRRC58 LRRFIP1 LRRN4 LSM1 LSMEM2 LTA4H LTBP1 LUZP1 LXN LYPD3 LYPD5 LYPLA1 LYST LYVE1 LYZL6 MAB21L3 MACF1 MADCAM1 MAGED1 MAGT1 MAN1A2 MANBAL MAOA MAP1B
MAP1LC3A MAP1LC3B MAP2K4 MAP3K20 MAP3K7 MAP3K9 MAP4K3 MAP4K4 MAPK14 MAPK1IP1L MAPK6 MAPKAPK3 MAPKBP1 MAPRE1 MAPRE2 MARF1 MATN4 MAVS MAX MBD2 MBNL2 MBNL3 MBOAT2 MCCC2 MCL1
MCM2 MCOLN2 MDM2 MEA1 MEAF6 MED12 MED13 MED13L MED14 MED28 MED6 MEF2A MEF2D MEGF6 MEGF9 METAP2 MEX3C MFSD6 MGA MGAT4A MGLL MGP MICAL2 MICAL3 MICU2
MID1 MIEN1 MIER3 MIF MIF4GD MINK1 MIR1224 MIR1343 MIR181A-1 MIR212 MIR23A MIR320 MIR338 MIR370 MIR574 MKLN1 MKNK1 MLEC MLF2 MLLT10 MLXIP MMADHC MMP14 MMP16 MOB1B
MORF4L2 MOSPD1 MPC2 MPPED2 MPZL1 MPZL3 MRC2 MRPL17 MRPL49 MRPS10 MRPS15 MRPS21 MRPS24 MRPS26 MRTFB MSL3 MSMO1 MSN MTARC2 MTCH1 MTCL2 MTDH MTFR1L MTHFD2L MTMR3
MTR MTSS2 MTUS1 MXD1 MXI1 MYADM MYBPC1 MYBPH MYD88 MYH11 MYH3 MYH8 MYL11 MYL2 MYLK MYOF MYOM1 MYOZ1 MYOZ2 MYOZ3 NAA10 NAA15 NAA25 NAA50 NAA60
NABP1 NAGK NAP1L1 NARS1 NAV1 NAXE NBEAL2 NBL1 NBR1 NCAM1 NCEH1 NCK1 NCK2 NCKAP1 NCOA1 NCOA2 NCOA3 NCOA4 NCOA6 NCOR2 NCS1 NCSTN NDFIP2 NDRG1 NDUFA12
NDUFA8 NDUFA9 NDUFAB1 NDUFB1 NDUFB2 NDUFB5 NDUFB6 NDUFB9 NDUFS2 NDUFS4 NDUFS6 NDUFV2 NDUFV3 NEB NECTIN4 NELFCD NELFE NEO1 NF1 NFE2L1 NFIB NFS1 NHERF1 NHSL1 NIBAN1
NIBAN2 NICN1 NID1 NIFK NIPAL1 NIPSNAP3A NISCH NKTR NLRP12 NME1 NME4 NMT1 NNT NOL12 NOL3 NOM1 NOP53 NOP58 NOTCH2 NPC2 NPEPPS NPPC NPR1 NPTN NQO1
NR1D1 NR1D2 NR2C2 NR2F2 NR4A3 NRAP NRAS NRBP1 NREP NRM NRP1 NSD3 NSDHL NT5C NT5C2 NTAN1 NTN1 NUDT4 NUDT7 NUFIP2 NUP214 NUP85 NXF1 NXN OBSL1
ODF2 OGA OGDH OGFOD1 OGN OMD OPTN ORMDL2 OSR1 OSTM1 OSTN OTUD5 OXA1L OXR1 OXSR1 P2RX5 P4HA1 PA2G4 PABPC1 PABPC4 PABPN1 PAFAH1B1 PAFAH1B2 PAK1 PAK2
PAN3 PANK4 PAPOLA PARG PARK7 PARL PARM1 PARP1 PARP16 PARP2 PARVA PAX9 PBX1 PBX2 PCBP4 PCCB PCGF2 PCK1 PCNA PCOLCE PCSK1N PCSK6 PCYOX1 PCYT1A PDCD5
PDCD6IP PDCL3 PDE4D PDE5A PDE6D PDE8A PDGFRA PDGFRL PDIA3 PDIA4 PDIA6 PDK3 PDLIM3 PDP1 PDZD8 PEA15 PEAK1 PEBP1 PEBP4 PECAM1 PEDS1 PEMT PEPD PES1 PEX19
PFKP PFN1 PGAM1 PGM1 PGM2 PGP PGRMC2 PHEX PHF11 PHF20L1 PHIP PHKA2 PHLDA1 PHRF1 PHTF2 PI15 PI16 PI4K2A PI4KA PIAS1 PICALM PIGB PIGC PIGP PIGT
PIGU PIK3C2A PIK3C3 PIK3R1 PIM1 PIP5K1A PITPNA PITPNB PJA2 PKIA PKN2 PLA2G3 PLAC9 PLD3 PLEKHA3 PLEKHA5 PLEKHB2 PLEKHF1 PLOD2 PLP2 PLPBP PLPP1 PLPP3 PLTP PLXDC1
PLXNA1 PNISR PNRC1 POFUT4 POLDIP3 POLH POLR2A POLR2B POLR2C POLR2F POLR2G POLR2M POLR3K PON2 POP7 POPDC1 POPDC2 POPDC3 POSTN POU2F1 PPA1 PPARD PPARG PPARGC1A PPCS
PPFIBP1 PPIA PPIB PPIE PPIL2 PPIL3 PPL PPM1A PPM1B PPP1R12B PPP1R15A PPP1R1A PPP1R2 PPP1R3C PPP1R7 PPP2CB PPP2R1A PPP2R1B PPP2R2A PPP3CA PPP3CB PPP4R2 PPP4R3B PPP6C PPT1
PPT2 PRCP PRDM1 PRDM2 PRDM4 PRDX3 PREB PRELID3B PRELP PREP PREX1 PRIMA1 PRKAB2 PRKAG1 PRKAR1A PRKCA PRKCH PRKCI PRKD1 PRKD3 PRMT2 PRMT5 PRNP PRORP PRP4K
PRPF40A PRPF8 PRR13 PRRC2A PRRC2C PRRG1 PRRT1 PRRT3 PRRX1 PRRX2 PRUNE1 PRUNE2 PSAP PSAT1 PSMA4 PSMB1 PSMB6 PSMC1 PSMC5 PSMD1 PSMD10 PSMD7 PSMD8 PSME1 PSME3
PSMF1 PSPC1 PTBP3 PTCHD1 PTDSS1 PTEN PTGES PTGES2 PTGIS PTP4A1 PTPN11 PTPN12 PTPN13 PTPN14 PTPRA PTPRS PTTG1IP PUF60 PUM1 PUM2 PXK PXMP4 PYGL PYGO1 PYURF
QDPR QKI QRICH1 QSOX1 R3HDM2 RAB11A RAB11FIP2 RAB14 RAB18 RAB1A RAB22A RAB23 RAB25 RAB27B RAB2A RAB30 RAB38 RAB3D RAB40B RAB5A RAB6A RAB7A RAB9A RABEP1 RACK1
RAD23B RAE1 RALB RALBP1 RALGAPA1 RALGAPB RALY RAMP1 RAMP2 RAN RANBP1 RANBP10 RANBP9 RANGAP1 RAPGEF1 RAPH1 RARRES2 RASGRP1 RASSF2 RB1 RB1CC1 RBBP7 RBCK1 RBL2 RBM38
RBM39 RBM47 RBM6 RBM8A RBMS1 RBMS2 RBPJ RBPMS2 RC3H1 RC3H2 RCAN1 RCAN2 RCC2 RCOR1 RCSD1 RDX REEP3 REPS1 RER1 RETREG3 REV3L REXO2 RFX7 RGL1 RGMA
RGPD4 RGS2 RGS5 RHBDD2 RHCG RHOB RHOJ RHOQ RILPL1 RING1 RIOK3 RMND5A RNASET2 RND3 RNF10 RNF11 RNF13 RNF146 RNF150 RNF181 RNF38 RNF4 RNF41 RNPS1 ROCK1
ROCK2 ROMO1 RORA RPAP2 RPL10A RPL12 RPL13A RPL14 RPL24 RPL32 RPL6 RPL7 RPLP1 RPN1 RPP21 RPP40 RPRD2 RPS18 RPS2 RPS27 RPS5 RPS6KA3 RPS7 RPS8 RPS9
RPSA RRAGA RRAS RRBP1 RSC1A1 RSF1 RTCB RTF1 RTL6 RTN4R RUBCN RXRB RYBP RYK RYR2 S100A11 S100A14 S100A2 S100A6 S100A8 S100A9 SACK1A SACK1D SAP18 SAR1A
SARAF SARM1 SARS1 SAT1 SBDS SC5D SCAMP2 SCAMP3 SCARA3 SCARA5 SCARB1 SCARB2 SCD SCD5 SCEL SCNN1A SCPEP1 SCYL2 SDC2 SDC4 SDCBP SDK1 SEC11A SEC23A SEC24B
SEC24D SEC31A SEC61A1 SEC62 SEC63 SEL1L SELENOF SELENON SELENOP SEM1 SEMA3B SEMA3C SEMA4D SEMA5A SENP1 SEPTIN2 SEPTIN7 SERBP1 SERINC1 SERINC3 SERP1 SERPINB11 SERPINE2 SERPINF1 SERPINH1
SERTAD2 SERTAD3 SESN3 SET SETBP1 SETD2 SETD3 SETD7 SF3A1 SF3A3 SF3B3 SFRP1 SFRP2 SFT2D1 SFXN4 SGCA SGCD SGCE SGPL1 SGSH SH2B3 SH3BGRL2 SH3D19 SH3GLB1 SH3KBP1
SH3PXD2A SH3PXD2B SHISA5 SHOC2 SIAE SIDT2 SIK3 SKA2 SKIC2 SKP2 SLA-11 SLA-2 SLA-6 SLA-DMA SLA-DQA SLA-DQB1 SLA-DRB1 SLAIN2 SLC10A3 SLC12A6 SLC16A1 SLC19A2 SLC1A5 SLC22A17 SLC25A11
SLC25A12 SLC25A17 SLC25A29 SLC25A3 SLC25A35 SLC25A43 SLC25A44 SLC25A5 SLC29A1 SLC2A3 SLC2A4 SLC2A5 SLC30A6 SLC30A7 SLC30A9 SLC31A1 SLC33A2 SLC38A2 SLC39A7 SLC39A9 SLC3A2 SLC40A1 SLC44A1 SLC49A4 SLC4A4
SLC50A1 SLC61A1 SLC6A8 SLC8A1 SLC9A6 SLC9A8 SLCO3A1 SLIRP SLMAP SMAD4 SMARCA2 SMARCA5 SMARCB1 SMC3 SMCP SMG7 SMIM11 SMPD3 SMPDL3B SMPX SMTN SMU1 SMYD1 SMYD2 SNAI2
SND1 SNU13 SNX17 SNX3 SNX5 SNX9 SOCS3 SOD1 SOD2 SORBS1 SORBS2 SORT1 SOS2 SP1 SP3 SPAG1 SPAG9 SPAST SPATS2L SPCS2 SPECC1L SPG7 SPNS2 SPOCK3 SPRED1
SPRP SPRY1 SPTAN1 SPTLC2 SQLE SRC SREBF2 SRF SRGAP2 SRGN SRI SRP72 SRPK1 SRPRA SRPRB SRPX SRRM2 SRRT SRSF1 SRSF11 SRSF2 SRSF3 SRSF4 SRSF6 SRSF7
SS18L2 SSB SSBP4 ssc-miR-150 ssc-miR-181d-5p ssc-miR-199b-5p ssc-miR-202-5p ssc-miR-30a-5p SSH3 SSPN SSR3 SSTR5 ST13 ST3GAL3 STAG2 STAM2 STAT1 STAT3 STAT5B STAU1 STAU2 STBD1 STIM1 STK24 STK38
STOM STOX2 STRADB STRN STT3A STT3B STX16-NPEPL1 STX17 STX5 STX7 SUCLA2 SUCLG1 SUCLG2 SUMO2 SUN2 SUPT20H SURF4 SUSD6 SUZ12 SVIL SYAP1 SYNCRIP SYNE1 SYNE4 SYNGAP1
SYNGR1 SYNJ2BP SYNM SYNPO2L SYPL1 SYPL2 SYTL2 SZRD1 TAB2 TACSTD2 TADA3 TAF1 TAF2 TAF9B TAGLN2 TAOK1 TAP1 TARBP1 TAX1BP1 TBC1D23 TBC1D5 TBCD TBL1XR1 TBX15 TCAF1
TCAP TCEANC TCF25 TCF4 TCF7L2 TCP1 TEAD3 TEAD4 TENT5A TENT5C TESK1 TET1 TET2 TEX261 TEX264 TFG TFRC TG TGFBR3 TGM1 TGM2 THAP11 THBS2 THOC2 THOC7
THRA THRAP3 THRB THSD4 THY1 TIAL1 TIMM50 TIMP1 TIMP3 TJP1 TLCD3A TLE4 TLK1 TLN1 TLR3 TLR4 TM4SF1 TM9SF2 TM9SF3 TM9SF4 TMA7 TMBIM1 TMED10 TMED2 TMED4
TMEFF2 TMEM131 TMEM141 TMEM154 TMEM165 TMEM167B TMEM182 TMEM191C TMEM214 TMEM231 TMEM248 TMEM254 TMEM255A TMEM38A TMEM40 TMEM43 TMEM45A TMEM45B TMEM47 TMEM54 TMEM70 TMEM79 TMOD4 TMPRSS11D TMTC3
TMUB1 TMX4 TNC TNFRSF18 TNFRSF1B TNKS TNKS2 TNNT1 TNRC6A TNRC6C TNS1 TNXB TOMM20 TOMM22 TOMM7 TOP2A TOP2B TOR1AIP1 TOR3A TOX4 TP53INP1 TPCN1 TPD52 TPI1 TPMT
TPPP3 TPR TPRG1 TPST1 TRA2A TRA2B TRADD TRAK1 TRAK2 TRAM1 TRAM2 TRAPPC6B TRAPPC8 TRAPPC9 TRARG1 TRDN TREX2 TRIM8 TRIOBP TRPC4AP TRPS1 TRRAP TSC1 TSC22D1 TSC22D2
TSKU TSLIG3A TSN TSPAN2 TSPAN3 TSPYL1 TSPYL2 TTBK1 TTC13 TTC22 TTC7B TTC9 TUBB4A TUBG2 TUT4 TWF1 TWF2 TWSG1 TXLNB TXN TXNDC11 TXNDC15 TXNDC5 TXNIP TYROBP
TYSND1 UAP1 UBA1 UBALD2 UBAP2 UBAP2L UBE2A UBE2D4 UBE2H UBE2J1 UBE2K UBE2L3 UBE2N UBE2Q1 UBE4A UBE4B UBFD1 UBL5 UBL7 UBN2 UBR4 UBXN1 UBXN4 UCHL3 UCHL5
UGDH UGGT1 UGP2 ULK1 UNC45B UNC5B UPK1B UQCC2 UQCR10 UQCRC1 UQCRC2 UQCRFS1 UROS USF1 USO1 USP2 USP22 USP24 USP25 USP3 USP30 USP6NL USP7 USP9X UTRN
UVRAG UXS1 VAMP3 VAMP7 VAPA VAPB VAX1 VBP1 VCAN VCP VDAC2 VDAC3 VEGFA VEZF1 VGLL3 VHL VKORC1 VLDLR VMA21 VPS26A VPS28 VPS29 VPS35 VPS36 VPS4B
VSIG4 VSIR VSNL1 VSTM4 VTI1A WAC WASF2 WASHC5 WBP11 WBP1L WDR13 WDR26 WDR55 WDR82 WDTC1 WFDC2 WFDC5 WHR1 WIPF1 WIPF2 WLS WNK1 WSB1 WSB2 WTAP
WWP1 WWTR1 XBP1 XK XPC XPNPEP1 XPO1 XPO7 XRN1 YAP1 YBX1 YEATS2 YIPF1 YIPF3 YOD1 YPEL5 YWHAG YWHAH YWHAQ ZAR1 ZBTB11 ZBTB16 ZBTB17 ZBTB20 ZBTB43
ZBTB44 ZBTB47 ZBTB7A ZBTB7C ZC3H13 ZC3H7A ZC3HAV1 ZCCHC24 ZDHHC16 ZDHHC20 ZDHHC3 ZDHHC6 ZEB2 ZFAND2B ZFAND3 ZFAND5 ZFHX3 ZFP36L1 ZFP36L2 ZFP64 ZFYVE1 ZFYVE21 ZHX1 ZMAT2 ZMYM2
ZMYM3 ZMYND11 ZNF106 ZNF207 ZNF385A ZNF618 ZNF644 ZNF652 ZNF664 ZNF703 ZNF706 ZNF800 ZNRF2 ZRANB1 ZYG11B ZYX ZZEF1

Genes annotated directly: confidence 3, Array (247):
PPIF MDH2 YWHAZ PCBP2 TEAD1 SPARC MFAP5 SLC25A4 CYTB TGFBR2 PERP CCND2 GLTP PCMTD1 ESD LUM COX2 LOC100515166 JUP S100A7 RPL5 PGM5 IDH2 SPARCL1 ATP5F1B
TSC22D3 ANXA11 HTRA1 LAMP2 ND5 NDUFB8 ADA ABLIM1 RPL19 SERPINB5 PRDX1 TUBB COX6A1 EGLN3 SSR2 MBNL1 LY6G5B ATP5MC1 HNRNPL TMSB10 SQOR TPM1 MORF4L1 LPCAT3 COL1A2
CHP1 COX1 COL6A3 KLF5 CKM SDHB ssc-miR-10a-5p ACTR1A HSPA8 COX3 KRT73 HNRNPF HSPB6 RPS3 DES NFE2L2 MAL2 ARF1 ACTN2 LARP1 FTL SF3B1 RPS4X CTSH ND4L
FHL1 IGFBP5 TNNC2 VIM MIR328 CLDN17 FKBP1A VCL TNNC1 COL6A2 SON PDHA1 YWHAB GAPDH ACTG1 ECM1 IVL ANXA2 ACTC1 GABARAP LGMN SLK GPI LOC100621389-5 ND2
SBSN ND3 MAPK1 EIF5A LOC100158121-2 ATP5MC2 RPS12 MYH7 PKM ANG DYNLRB1 TP53INP2 RTN3 ANXA1 ITM2B CRNN BNIP3 FAM3B TMEM59 PKIG ERP44 ATP5IF1 MYL9 ACTA1 PPP1CC
SDHA AHNAK S100A12 HNRNPA1 SYNPO2 TACC1 A0A286ZUD7_PIG FOXN3 FERMT2 PLCB4 FBN1 A2ML1 ND1 MYL12A MMP2 RPS6 TMEM9B COL3A1 RPL4 CFL1 COL6A1 GNAS RPL34 PPP1R12A MDH1
PCBP1 CSDE1 UBA3 FN1 MSRB3 PGK1 RPS24 TIMP2 ARPC2 MAL ATG4A B2M CAPN2 MUC13 TAGLN CALM1 AIMP1 PNRC2 LOC100737768 BAG6 PGAM2 RBMX KRT5 FLOT1 ATP8
ATP6 LGALS4 DSG1 TPM2 RPL36AL HACD2 MYL1 CSTB EEF1A1 BCL7C YBX3 PHYH JAK1 G3BP1 NUDT3 TUBA4A DCN NACA NCCRP1 LOC100519675 DDX39B ACTA2 NFAT5 CHRDL1 PRKAR2A
EIF4H ACTB PSENEN ADD3 RPL8 DBNDD2 HSP90AB1 CAV1 LAMC1 ACTG2 MYL3 LOC100624650 ACTR2 PPP1CB PLS3 APP ssc-miR-499-5p PFN2 TMBIM6 MYH1 EIF6 SERPINB1 LOC100154071 HSD17B8 CASQ1
OLA1 TNNI1 GET4 GJA1 PTMA TRIP12 SEPTIN5 ND4 BSG XIRP2 PSMB4 UBB IGF2 NUCKS1 RAB10 ANKRD17 COX7A1 TMSB4X CDC42 GGN GOT2 DSP

Term: esophagus
A muscular tube that in humans is about nine inches (23 centimeters) long and passes from the pharynx down the neck between the trachea and the spinal column and behind the left bronchus where it pierces the diaphragm slightly to the left of the middle line and joins the cardiac end of the stomach.
Identifier: BTO:0000959
Parent terms: part of alimentary canal
